ADH5 (Saccharomyces cerevisiae): relations recorded in curated interaction databases

ADH5 interacts with CCR4 (BioGRID) [PMID 29158339]; LCD1 (IntAct/BioGRID) [PMID 11805837]; NAB2 (BioGRID) [PMID 19840948].